MT-ATP8 (Homo sapiens): relations recorded in curated interaction databases

MT-ATP8 interacts with ATP5F1B (IntAct/BioGRID) [PMID 28514442]; ATP5F1C (BioGRID) [PMID 33961781]; ATP5F1D (IntAct/BioGRID) [PMID 28514442, 33961781]; ATP5IF1 (BioGRID) [PMID 33961781]; ATP5ME (BioGRID) [PMID 33961781]; ATP5PB (IntAct/BioGRID) [PMID 26186194, 28514442, 33961781]; ATP5PF (BioGRID) [PMID 33961781]; ATP6V0C (BioGRID) [PMID 33961781]; AVPR2 (BioGRID) [PMID 33961781]; B4GALT3 (BioGRID) [PMID 33961781]; C3AR1 (IntAct/BioGRID) [PMID 28514442]; CCNF (BioGRID) [PMID 36114006]; CD27 (BioGRID) [PMID 33961781]; CLPP (IntAct/BioGRID) [PMID 26058080]; DKK3 (IntAct/BioGRID) [PMID 28514442]; EGLN3 (BioGRID) [PMID 26972000]; F2RL1 (BioGRID) [PMID 33961781]; FPR2 (IntAct/BioGRID) [PMID 28514442, 33961781]; GCGR (BioGRID) [PMID 33961781]; GPR21 (IntAct/BioGRID) [PMID 28514442, 33961781]; GRB2 (IntAct/BioGRID) [PMID 20936779]; HTR1B (BioGRID) [PMID 33961781]; HTR2C (IntAct/BioGRID) [PMID 28514442]; LPAR1 (IntAct/BioGRID) [PMID 28514442]; OPRL1 (BioGRID) [PMID 33961781].
MT-ATP8 interacts with P2RY6 (IntAct/BioGRID) [PMID 30833792]; PACSIN1 (IntAct/BioGRID) [PMID 20936779]; PILRB (BioGRID) [PMID 33961781]; RAPGEF2 (IntAct/BioGRID) [PMID 20936779]; SLC15A3 (IntAct/BioGRID) [PMID 30833792]; SLC27A3 (IntAct/BioGRID) [PMID 28514442]; SLC33A1 (IntAct) [PMID 26496610]; SLC6A20 (BioGRID) [PMID 33961781]; TACR1 (IntAct/BioGRID) [PMID 28514442]; TIMM8A (BioGRID) [PMID 33961781]; TMEM169 (BioGRID) [PMID 33961781]; TSPAN31 (BioGRID) [PMID 33961781]; UBE2I (IntAct) [PMID 20936779]; UNC93B1 (IntAct/BioGRID) [PMID 30833792]; VIPR1 (IntAct/BioGRID) [PMID 28514442, 33961781]; WNK1 (BioGRID) [PMID 20936779]; ZFYVE27 (IntAct/BioGRID) [PMID 28514442, 33961781]; ZRANB1 (BioGRID) [PMID 35944360].
MT-ATP8 is in a complex with ATP5F1A (IntAct/CORUM) [PMID 12110673, 14681455, 25938092, 26297831]; ATP5F1B (IntAct/CORUM) [PMID 12110673, 14681455, 25938092, 26297831]; ATP5F1C (IntAct/CORUM) [PMID 12110673, 14681455, 25938092, 26297831]; ATP5F1D (IntAct/CORUM) [PMID 12110673, 14681455, 25938092, 26297831]; ATP5F1E (IntAct/CORUM) [PMID 12110673, 14681455, 25938092, 26297831]; ATP5F1EP2 (IntAct) [PMID 14681455, 25938092, 26297831]; ATP5IF1 (CORUM) [PMID 12110673]; ATP5MC1 (IntAct/CORUM) [PMID 12110673, 14681455, 25938092, 26297831]; ATP5MC2 (IntAct) [PMID 14681455, 25938092, 26297831]; ATP5MC3 (IntAct) [PMID 14681455, 25938092, 26297831]; ATP5ME (IntAct/CORUM) [PMID 12110673, 14681455, 25938092, 26297831]; ATP5MF (IntAct/CORUM) [PMID 12110673, 14681455, 25938092, 26297831]; ATP5MG (IntAct/CORUM) [PMID 12110673, 14681455, 25938092, 26297831]; ATP5MGL (IntAct) [PMID 14681455, 25938092, 26297831]; ATP5MJ (IntAct) [PMID 14681455, 25938092, 26297831]; ATP5MK (IntAct) [PMID 14681455, 25938092, 26297831]; ATP5PB (IntAct/CORUM) [PMID 12110673, 14681455, 25938092, 26297831]; ATP5PD (IntAct/CORUM) [PMID 12110673, 14681455, 25938092, 26297831]; ATP5PF (IntAct/CORUM) [PMID 12110673, 14681455, 25938092, 26297831]; ATP5PO (IntAct/CORUM) [PMID 12110673, 14681455, 25938092, 26297831]; MT-ATP6 (IntAct/CORUM) [PMID 12110673, 14681455, 25938092, 26297831].